Organism: Mus musculus
Source: miEAA, GO Annotations indirect mature

microRNAs (8):
- mmu-miR-129-5p
- mmu-miR-17-5p
- mmu-miR-1892
- mmu-miR-19b-3p
- mmu-miR-301b-3p
- mmu-miR-340-5p
- mmu-miR-5120
- mmu-miR-582-5p

microRNA set: small ncRNA-mediated heterochromatin formation (GO:0031048)
